POU domain
Homo sapiens, Harmonizome dataset InterPro Predicted Protein Domain Annotations

Link: https://www.ebi.ac.uk/interpro/entry/IPR013847
Set type: protein domain
Association: protein-protein domain associations by sequence similarity to domain signatures
Measurement: association by computational motif search

Genes (17):
- POU3F3 (POU class 3 homeobox 3)
- POU3F2 (POU class 3 homeobox 2)
- ESX1 (ESX homeobox 1)
- POU3F1 (POU class 3 homeobox 1)
- POU6F2 (POU class 6 homeobox 2)
- POU6F1 (POU class 6 homeobox 1)
- POU5F1B (POU class 5 homeobox 1B)
- POU4F3 (POU class 4 homeobox 3)
- POU2F2 (POU class 2 homeobox 2)
- POU3F4 (POU class 3 homeobox 4)
- POU2F1 (POU class 2 homeobox 1)
- POU5F1 (POU class 5 homeobox 1)
- POU4F1 (POU class 4 homeobox 1)
- POU1F1 (POU class 1 homeobox 1)
- POU4F2 (POU class 4 homeobox 2)
- POU2F3 (POU class 2 homeobox 3)
- POU5F2 (POU domain class 5, transcription factor 2)
